GO term: regulation of mast cell activation
Species: Canis lupus familiaris
Database: Gene Ontology annotations
Description: Any process that modulates the frequency, rate, or extent of mast cell activation.
Identifier: GO:0033003
Parent terms: is a regulation of leukocyte activation
Regulates: regulates mast cell activation
Child terms with annotated genes: negative regulation of mast cell activation (1); positive regulation of mast cell activation (6)
Aspect: biological process
Evidence codes: IEA electronic annotation

Genes annotated directly (1):
- PTPRE (protein tyrosine phosphatase receptor type E): involved in, IEA

Further genes annotated to more specific terms (7):
- PVR (PVR cell adhesion molecule)
- CRLF2 (cytokine receptor like factor 2)
- SPHK2 (sphingosine kinase 2)
- FER (FER tyrosine kinase)
- NR4A3 (nuclear receptor subfamily 4 group A member 3)
- NECTIN2 (nectin cell adhesion molecule 2)
- HAVCR1 (hepatitis A virus cellular receptor 1)
